# EED

Organism: Homo sapiens
Source: Harmonizome dataset ChEA Transcription Factor Targets
Set type: transcription factor
Association: target gene-transcription factor associations from low-throughput or high-throughput transcription factor functional studies
Measurement: association by data aggregation

embryonic ectoderm development. This gene encodes a member of the Polycomb-group (PcG) family. PcG family members form multimeric protein complexes, which are involved in maintaining the transcriptional repressive state of genes over successive cell generations. This protein interacts with enhancer of zeste 2, the cytoplasmic tail of integrin beta7, immunodeficiency virus type 1 (HIV-1) MA protein, and histone deacetylase proteins. This protein mediates repression of gene activity through histone deacetylation, and may act as a specific regulator of integrin function. Two transcript variants encoding distinct isoforms have been identified for this gene. [provided by RefSeq, Jul 2008] (NCBI Entrez Gene Database, 8726)

Genes (771):
ABCA5, ABCF2, ABHD3, ABTB2, ADAM12, ADAMTS1, ADAMTS2, ADAMTS5, ADAMTS8, ADCY8, ADCYAP1R1, ADGRA2, ADGRG2, ADH7, ADM, ADRA1A, ADRA1D, ADRA2B, ADRB1, AGBL2, AJM1, AKT1S1, ALDH1A2, ALG11, ALX3,
ALX4, ANKRD33B, AR, ARG2, ARHGAP20, ARHGAP31, ASB13, ASB3, ASCL1, ASTN2, ATF3, ATOH1, ATOH8, ATP7B, ATXN1, AVPR1A, B3GAT2, B4GALNT2, BACH2, BARHL1, BARHL2, BARX1, BARX2, BCAN, BCAS2,
BCL11A, BCL2L11, BCL6B, BHLHA15, BHLHA9, BHLHE23, BHLHE41, BMP3, BMP4, BMP6, BMP7, BMP8A, BMPER, BOC, BRINP1, C14orf39, CA11, CA4, CA7, CACNA1E, CACNG4, CALCA, CALN1, CAMK1D, CAMKK1,
CARD10, CAV1, CAVIN1, CBLN2, CBLN4, CBX4, CBX8, CCBE1, CCKBR, CCND2, CCR10, CCR9, CD14, CD24, CD70, CDC50B, CDH11, CDH13, CDH2, CDH22, CDH4, CDH8, CDK14, CDK5R2, CDKN1C,
CDKN2A, CDKN2C, CDX2, CEBPA, CELF4, CGAS, CH25H, CHRD, CHST11, CHST15, CHST2, CHST7, CHST8, CIMAP1B, CITED1, CLDN2, CLDN23, CLDN3, CLSTN1, CNIH3, CNKSR2, CNPPD1, CNR1, CNTFR, CNTNAP1,
COCH, COL12A1, COL15A1, COL19A1, COL26A1, COL27A1, COL2A1, COL4A1, COL4A2, COLEC12, COMP, CORIN, CPNE7, CRABP1, CREB1, CRHR1, CRY1, CRYBA2, CTDSPL, CTIF, CXCL12, CXCL16, CXCL5, CXCR4, CXXC4,
CYP1B1, CYP24A1, CYP26A1, CYP27B1, DAAM2, DACH1, DBX1, DCDC2, DENND5B, DGAT2, DIO3, DKK1, DKK2, DLK1, DLL1, DLL4, DLX1, DLX2, DLX3, DMBX1, DMRT2, DMRT3, DMRTA1, DMRTA2, DNAJB3P,
DNAJC22, DPF3, DPP10, DUOXA2, DUSP7, EBF1, EBF2, EBF3, EBF4, ECPAS, EEF1A2, EFHD1, EFNA5, EFNB2, EGFR, EGR3, EGR4, EIF4G3, ELOVL4, EMILIN2, EMILIN3, EN1, EN2, ENPP1, ENTPD2,
EOMES, EPAS1, EPB41L4B, EPHA3, EPHA5, EPHB1, ERLEC1, ESRP2, EVA1A, EVX1, EVX2, FAM110C, FAM171B, FAM53B, FAM78A, FBLN7, FBN1, FBN2, FBXL3, FEV, FEZF2, FFAR4, FGF19, FGF3, FGF5,
FGF8, FGF9, FGFR2, FGFR3, FHL2, FLI1, FLRT2, FLT1, FLT3, FLT4, FOXB2, FOXC1, FOXC2, FOXD1, FOXD4, FOXE1, FOXF1, FOXF2, FOXL2, FOXP2, FOXQ1, FRAS1, FRZB, FSTL4, FZD1,
FZD2, GAB1, GABRA1, GABRA5, GAD2, GADD45G, GALNT17, GATA3, GATA4, GATA5, GATA6, GATM, GBX2, GCGR, GDF10, GDF6, GDF7, GDNF, GDPD5, GFRA1, GFRA2, GHSR, GJC1, GNA14, GNAL,
GNAO1, GOLIM4, GPAT3, GPC2, GPR149, GPR150, GPR176, GPR50, GPR6, GRAMD1B, GRHL2, GRIA2, GRID1, GRID2IP, GRIK1, GRIK2, GRIN2A, GRM7, GRP, GSC, GSC2, GSTM5, GSX1, GSX2, GUCY1B1,
GUCY2EP, H2AC1, H2BC1, H2BC21, H3C2, H3C3, H3C4, H3C6, H3C7, H3C8, HAND1, HAPLN4, HELT, HES5, HES7, HEY2, HIC1, HLA-A, HLA-DQB1, HLX, HMGA2, HMX1, HOXA1, HOXA10, HOXA11,
HOXA13, HOXA2, HOXA3, HOXA4, HOXA5, HOXA6, HOXB1, HOXB13, HOXB2, HOXB3, HOXB4, HOXB6, HOXB7, HOXB8, HOXC10, HOXC12, HOXC4, HOXC5, HOXC6, HOXC9, HOXD10, HOXD11, HOXD13, HOXD9, HPCAL4,
HRH3, HS3ST1, HS3ST3B1, HS6ST3, HSD17B1, HSF4, HSPA1A, HSPA1B, HSPA1L, HTR1A, HTR1B, HTR6, HTR7, ID3, IER5, IGDCC3, IGF2, IGFBP5, IGSF21, IHH, IL15RA, INSL5, INSM1, INSM2, IRF2,
IRF5, IRS4, IRX1, IRX2, IRX3, IRX5, ISL2, JPH1, JUN, KAZALD1, KCNA1, KCNA2, KCNA3, KCNA6, KCNC4, KCND2, KCNF1, KCNIP4, KCNJ6, KCNK12, KCNK13, KCNMA1, KCNN2, KCNQ3, KIF1A,
KIF26B, KIRREL3, KRABD3, LEF1, LHFPL6, LHX2, LHX5, LHX6, LHX8, LIMCH1, LMBRD1, LMX1A, LOXL1, LPL, LRAT, LRATD1, LRATD2, LRBA, LRFN5, LRP8, LRRC4, LRRN1, LRRTM1, LTBP2, LURAP1L,
LYPD1, LYZL4, MAB21L1, MAB21L2, MAFA, MAFB, MAGOH, MAGOHB, MAP3K5, MARVELD3, MATN4, MDGA2, MEGF11, MEIS1, MEOX2, METRNL, MFSD2A, MINDY2, MIXL1, MKX, MMP9, MNX1, MRC2, MSX1, MSX2,
MYC, MYOD1, NAGS, NALF2, NDNF, NEBL, NEFH, NEFL, NEFM, NEGR1, NELL1, NETO1, NEUROD2, NEUROG1, NEUROG2, NEUROG3, NFATC1, NFIC, NFIX, NHLH2, NKAIN3, NKD1, NKD2, NKX2-2, NKX2-3,
NKX2-4, NKX2-5, NKX2-8, NKX6-1, NMNAT2, NOG, NOL4, NPAS2, NPNT, NPTX1, NR2E1, NR2F2, NRN1, NRP1, NRP2, NT5E, NTF3, NTN1, NTRK1, NTRK2, NTRK3, NXN, OAF, OCLN, OLIG2,
OLIG3, ONECUT1, ONECUT2, ONECUT3, OR52I2, OSMR, OSR1, OSR2, OTP, OTX1, OVOL1, OVOL2, OXT, P2RY1, P3H2, PAQR9, PARM1, PAX1, PAX2, PAX3, PAX6, PAX7, PAX8, PAX9, PCDH1,
PCDH10, PCDH18, PCDH7, PCDH8, PCDHA3, PCDHB1, PCDHGA10, PCDHGA11, PCDHGA12, PCDHGA3, PCDHGA8, PCDHGA9, PCDHGB5, PCDHGB6, PCDHGB7, PCDHGC3, PCDHGC4, PCDHGC5, PCSK1, PCSK9, PDE3A, PDGFRA, PDX1, PENK, PFDN4,
PHLDA2, PHLDB1, PHOX2B, PIANP, PITX1, PITX3, PKP1, PLK5, PLLP, PLXNA4, PLXNC1, PMP22, PODXL, PODXL2, POU3F2, POU3F3, POU3F4, POU4F2, POU4F3, PPFIA2, PPM1E, PPM1L, PPP1R14C, PRDM8, PRIMA1,
PRKAG2, PRODH, PROKR2, PRR5L, PRSS12, PSENEN, PTGER3, PTGER4, PTGIS, PTGR2, PTHLH, PTPRO, PTPRT, PTPRU, PTX3, PXDC1, RAB20, RAMP2, RASD1, RASGRF1, RASGRF2, RAX, RELN, REM1, RFTN1,
RGL3, RGS10, RGS17, RGS20, RGS7BP, RNF150, RNF220, RRS1, RTL5, RTN4RL1, RTN4RL2, RYR2, SAMD14, SAMD5, SCARF2, SCUBE1, SDK2, SEL1L3, SEMA3D, SEMA5B, SEMA6A, SEMA6D, SERPINE2, SEZ6, SEZ6L,
SFRP5, SH3RF3, SHC3, SHE, SHH, SHOX2, SIDT1, SIM1, SIX1, SIX2, SIX3, SIX6, SKOR1, SLC16A12, SLC16A2, SLC17A6, SLC22A4, SLC25A21, SLC30A3, SLC32A1, SLC47A1, SLC7A10, SLCO2A1, SLIT2, SLITRK3,
SLITRK4, SMARCA2, SMARCD3, SMU1, SNAP91, SNCB, SNX33, SOBP, SOCS5, SOWAHB, SOWAHD, SOX18, SOX21, SOX3, SOX7, SOX9, SPATS2L, SPHK2, SPOCK3, SPON1, SRD5A2, SRMS, SSTR1, SSTR4, ST6GALNAC5,
ST8SIA2, ST8SIA3, ST8SIA4, ST8SIA5, STAG3, STXBP6, SVEP1, SYT6, TACR1, TACSTD2, TAL1, TBC1D17, TBR1, TBX15, TBX18, TBX2, TBX20, TBX4, TBX5, TCF21, TDRD6, TFAP2B, TFAP2D, TFAP2E, TGFB2,
TGFBR2, THBD, THPO, THSD7B, TIAM2, TIGD5, TLCD4, TLX1, TLX3, TMEFF2, TMEM132E, TMEM163, TMEM229A, TMPRSS11B, TMPRSS2, TNFRSF11A, TNXB, TOX, TP73, TPM1, TRAF4, TRAF5, TRHDE, TRIL, TRMT10A,
TRPC5, TSHZ1, TUFT1, TWIST2, U2AF1L4, UBE2J1, UCN, UNC5B, UNC5C, UNC5D, UNCX, USH1G, UST, VAX1, VAX2, VGLL2, VIPR1, VSTM2B, VSX1, VSX2, VWC2, WNK4, WNT1, WNT16, WNT2B,
WNT3, WNT3A, WNT5A, WNT7A, WNT9B, WRAP73, WT1, ZAR1, ZBTB46, ZC3HAV1, ZC3HAV1L, ZEB2, ZFP30, ZFPM1, ZFPM2, ZIC1, ZIC4, ZNF180, ZNF467, ZNF503, ZNRF4

Link: http://www.ncbi.nlm.nih.gov/gene/8726
